Transcription factor: ZNF654 (zinc finger protein 654)
Species: Homo sapiens
Database: ChEA3 tissue library, brain
Content: genes co-expressed with the factor in samples of this tissue

Co-expressed genes (300):
AL121657.4 ZNF658 RPL31P20 CHD9 EIF4E SPIN3 SEPTIN7 RSPRY1 ZNF781 TLK1 LCLAT1 HNRNPA1P72 CNEP1R1 ORC4 ARSJ SNX13 KIF20B PPP1R12A ATP5MFP6 BCLAF1 ARID2 PPP6R3 FRYL DMTF1 RC3H2
PCMTD1 ALDH7A1P2 PTPRG CPLANE1 ZNF148 CAPZA2 GGNBP1 ARL6IP1 TAOK1 RP11-446H18.1 ZNF638 UHRF2 OGA KCNE4 CAMK2D WDPCP PUS7L SOX6 MCTP2 MBNL1 SAR1B FAM171B TMEM182 VPS13C ATM
ARB2A JMJD1C CEP350 MTND5P2 ASTN2 SKIC3 CYSLTR1 CDH12P2 CAPRIN2 ZNF700 ROBO2 TIGD1 PHIP BNIP3L CAPS2 RAD21 FAM135A THUMPD1 CENPC MMS22L CDK1 LRRC49 CPEB4 CSNK1A1 GTF2A1L
TMEM33 PARP15 RP11-548K12.3 RFX3 RPAP2 GOLT1B AC004854.5 EHBP1 CFAP69 HERC4 HTN3 MORC4 ZNF292 SNRPGP10 LDHAL6CP STAG2 POTEC CACNB2 ALPK1 SOX9 WTAP ANKRD36BP2 SUB1 HTN1 UBA6
ZNF518A CHD1 SACS TTC8 TPH2 N4BP2L2 CLN5 KMT2C MAPK1IP1L GADL1 RGPD6 USP33 RAPGEF6 AL109923.1 BLOC1S6 ALG10B C6orf62 STRN3 RP11-153M7.3 ARF6 ARHGAP15 SHISA9 VCPIP1 SFT2D2 TMEM212
ACTR6 EPPIN RAPGEF2 DDX6 ABCE1 FAR1 PHC3 SLC35F1 PTPN4 VPS13B B3GALT1 SRGAP2C ZNF146 FNIP1 TAS2R3 TASOR TCF4 UBE3A ATP10B ANKRD28 AKR1B15 POU5F2 ABCC9 NXNL2 MATR3
MMP16 KPNA5 GPATCH2L KANSL1L UGGT2 APC DNAJC10 XAF1 FNTA ERO1A RIF1 AL023806.1 TMT1B FAM241A ARID4A MTND6P18 ACSM2A IQCF3 USP34 SBNO1 AHCTF1 PJA2 GPBP1 CRBN MED12L
FRK SEMA6D CEP192 TNFRSF13B RDH16 RAB3GAP2 HMGCS1 ASB4 POGLUT1 COPB1 PPP1CB PIKFYVE HLTF NEB PMS2P1 PTPRM TMEM45A PPP2R5E KCNV1 CTD-2554C21.2 UBR2 DYNC2H1 APOL4 AC009517.2 ACSL3
RB1CC1 RGPD5 TAS2R9 SPATA6L FSIP2 RBSN BAG4 ADH4 ZNF22 SLC38A2 RIMKLB MIPOL1 ZSCAN30 HNRNPA1P49 THOC2 RPSAP52 ADGRG6 IGFL4 DZIP3 ETV5 ZNF644 ETNK1 POLR2B EFHC1 BAZ2B
PTBP2 FANCM CCDC88A RP11-749H20.3 TMEM87A OCLN FER SLC25A36 ANKRD10 CFTR WDR17 DCLRE1C RO60 TBC1D8B PPIP5K2 VTA1 REV3L RNF13 KLHL24 SRSF6 ING3 PTEN RSPH3 HECTD1 EPM2AIP1
BRAF TNKS2 ZC3H14 RNF217 MED23 TMEM41B PDS5B RFX7 MACF1 UBE2W RP11-572P18.1 KIF18A PAPOLA DNAJB14 DST ABCA9 NBPF14 ANKRD12 DUSP6 TSPYL1 LINC02898 ARHGAP5 CD46 OPA1 RP1-76C18.1
FBXO11 NF1 REXO1L1P ZNF570 TRA2A CCDC66 POGZ OPRM1 PTPRZ1 OPHN1 ADAM10 TBC1D32 RALGAPA1 DPH6 CASP8AP2 DNAJC3 ASB3 GALR1 VN1R81P PDCD4 SHC4 CPNE8 ANKAR RNMT CPD
